# Rnf38

Organism: Mus musculus
Source: miEAA, miRTarBase mature

microRNAs (2):
mmu-miR-19b-3p, mmu-miR-301b-3p
